Organism: Caenorhabditis elegans
Source: Gene Ontology annotations
Aspect: cellular component
Evidence codes: IBA biological aspect of ancestor

Genes annotated directly (1):
- T26C12.1 (2-hydroxyacyl-CoA lyase 2): part of, IBA

GO term: acetolactate synthase complex
A dimeric (a large and a small chain) or tetrameric (two large and two small chains) enzyme complex. Catalyzes the formation of acetolactate from pyruvate.
Identifier: GO:0005948
Synonyms: acetohydroxyacid synthase complex
Parent terms: is a transferase complex; part of cytoplasm
